Organism: Homo sapiens
Source: Enrichr library lncHUB lncRNA Co-Expression
Set type: genes whose expression correlates most with the named gene across public RNA-seq samples
Resource: https://amp.pharm.mssm.edu/lnchub/

Genes (100):
OR51M1, POTEG, OR51A4, PRDM7, DIP2C-AS1, POU5F2, TENM1, ATF7, ZSCAN23, C11orf65, OR51G1, OR51G2, KMT2E, POTEM, OR2A2, POTEI, SPATA31G1, OR52R1, ZNF649, ANKRD17, BTBD18, USF3, ZNF577, KIAA1210, ASH1L,
DMXL1, ANKRD36B, ALMS1, ANKRD36, ZBTB20, OR51A7, SPDYE21, OR1L6, PBOV1, CDR1, MGA, OR51F2, OR51F1, SETBP1, ETDC, PHC3, UBN2, OR51L1, ELK4, DDI2, OR1L4, KCNRG, PROX2, HIVEP1, GATAD2B,
ZNF841, ZFHX3, HMBOX1, OR5P3, ZC3H6, ZNF483, C20orf144, BIRC6, POTEH, OR11H1, OR51I2, OR52N1, AGO3, ATXN2, BAZ2B, PRSS48, TNRC6B, OR52D1, OR51B6, OR11H12, OR52H1, ZNF532, HECTD4, INO80D, ZNF782,
AAK1, NFIA, OR2L8, OR51T1, KMT2C, PLEKHM3, UTRN, MBD5, KMT2A, BLTP1, OCLM, SPIN2A, CSKMT, ZNF852, OR52B6, TAS2R3, OR14A2, OR51C1, OR56B1, RYR2, OR51S1, ZNF717, SHPRH, BRAF, OR51A2

Gene list: KIF5C-AS1
